# RNA polymerase II transcription initiation surveillance

Organism: Homo sapiens
Source: Gene Ontology annotations
Aspect: biological process
Evidence codes: IBA biological aspect of ancestor; IDA direct assay; IEA electronic annotation

A process that promotes premature RNA polymerase II transcription termination of transcripts that are unfavorably configured for transcriptional elongation by releasing RNA polymerase II from bound DNA or promoting RNA polymerase II degradation.

Genes annotated directly (19):
- ARMC5 (armadillo repeat containing 5): involved in, IDA PMID:39504960; IDA PMID:39667934
- INTS1 (integrator complex subunit 1): involved in, IDA PMID:33243860; IDA PMID:34004147; IDA PMID:38570683; IBA
- INTS10 (integrator complex subunit 10): involved in, IDA PMID:34004147
- INTS11 (integrator complex subunit 11): involved in, IDA PMID:32697989; IDA PMID:33243860; IDA PMID:33385327; IDA PMID:34762484; 3 more
- INTS12 (integrator complex subunit 12): involved in, IDA PMID:34004147; IDA PMID:38570683; IEA
- INTS13 (integrator complex subunit 13): involved in, IDA PMID:38570683
- INTS14 (integrator complex subunit 14): involved in, IDA PMID:38570683
- INTS15 (integrator complex subunit 15): involved in, IDA PMID:36920904; IDA PMID:38570683
- INTS2 (integrator complex subunit 2): involved in, IDA PMID:33243860; IDA PMID:34004147; IDA PMID:38570683; IBA
- INTS3 (integrator complex subunit 3): involved in, IDA PMID:34004147; IDA PMID:38570683
- INTS4 (integrator complex subunit 4): involved in, IDA PMID:33243860; IDA PMID:34004147; IDA PMID:38570683; IBA
- INTS5 (integrator complex subunit 5): involved in, IDA PMID:33243860; IDA PMID:34004147; IDA PMID:38570683
- INTS6 (integrator complex subunit 6): involved in, IDA PMID:33243860; IDA PMID:34004147; IDA PMID:38570683; IDA PMID:39504960
- INTS7 (integrator complex subunit 7): involved in, IDA PMID:33243860; IDA PMID:34004147; IDA PMID:38570683; IBA
- INTS8 (integrator complex subunit 8): involved in, IDA PMID:33243860; IDA PMID:34004147; IDA PMID:37080207; IDA PMID:38570683
- INTS9 (integrator complex subunit 9): involved in, IDA PMID:33243860; IDA PMID:34004147; IDA PMID:38570683; IEA
- PPP2CA (protein phosphatase 2 catalytic subunit alpha): involved in, IDA PMID:33243860; IDA PMID:34004147; IDA PMID:37080207; IDA PMID:38570683
- PPP2R1A (protein phosphatase 2 scaffold subunit Aalpha): involved in, IDA PMID:33243860; IDA PMID:34004147; IDA PMID:38570683
- RBX1 (ring-box 1): involved in, IDA PMID:39504960; IDA PMID:39667934

Identifier: GO:0160240
Parent terms: is a nuclear RNA surveillance; part of transcription initiation at RNA polymerase II promoter
